Organism: Danio rerio
Source: Alliance of Genome Resources disease annotations
Evidence codes: IEA electronic annotation

Associated genes (3):
- rorc (RAR-related orphan receptor C): implicated via orthology, IEA based on RORC (Hsa)
- rorca (RAR-related orphan receptor C a): implicated via orthology, IEA based on RORC (Hsa)
- rorcb (RAR-related orphan receptor C b): implicated via orthology, IEA based on RORC (Hsa)

Disease: immunodeficiency 42
A primary immunodeficiency disease characterized by onset in infancy of increased susceptibility to mycobacterial and candidal infections that has material basis in homozygous or compound heterozygous mutation in the RORC gene on chromosome 1q21.3.
Identifier: DOID:0111940
Synonyms: autosomal recessive mendelian susceptibility to mycobacterial diseases due to complete RORgamma receptor deficiency; autosomal recessive MSMD due to complete RORgamma receptor defiency; autosomal recessive primary immunodeficiency due to RORC mutation; IMD42
Parent terms: is a autosomal recessive disease; is a primary immunodeficiency disease
